Organism: Homo sapiens
Source: Orphanet rare diseases and associated genes

Associated genes (1):
- DYT21 (dystonia 21, torsion (autosomal dominant)): disease-causing germline mutation(s), PMID:21301909

Disease: Primary dystonia, DYT21 type
Primary dystonia, DYT21 type is a subtype of mixed dystonia with a late-onset form of pure torsion dystonia.
Identifier: ORPHA:306734
Parent terms: is a Generalized isolated dystonia
